Organism: Macaca mulatta
Source: Gene Ontology annotations
Aspect: molecular function
Evidence codes: IBA biological aspect of ancestor; IEA electronic annotation

Genes annotated directly (2):
- CD74 (CD74 molecule): enables, IEA; IBA
- COPS5 (COP9 signalosome subunit 5): enables, IEA

GO term: macrophage migration inhibitory factor binding
Binding to the cytokine, macrophage migration inhibitory factor.
Identifier: GO:0035718
Synonyms: MIF binding
Parent terms: is a cytokine binding
